# pseudo-TORCH syndrome 1

Organism: Homo sapiens
Source: Rat Genome Database disease ontology annotations
Evidence codes: IAGP association of genotype and phenotype

A syndrome that is characterized by congenital microcephaly, intracranial calcifications, severe developmental delay, simplified gyration and polymicrogyria that has material basis in homozygous or compound heterozygous mutation in the OCLN gene on chromosome 5q13.2.

Genes annotated directly (1):
- OCLN (occludin): IAGP from ClinVar; IAGP from OMIM; IAGP from ClinVar PMID:18414213; 2 more

Identifier: DOID:0050656
Synonyms: band-like calcification with simplified gyration and polymicrogyria; Baraitser-Brett-Piesowicz syndrome; Baraitser-Reardon syndrome; bilateral band-like calcification with polymicrogyria; BLC-PMG; BLCPMG
Parent terms: is a autosomal recessive disease; is a microcephaly; is a Pseudo-TORCH Syndrome
